Pathway: Histidine metabolism
Species: Homo sapiens
Database: EHMN, ConsensusPathDB

Genes (35):
ABAT, ALDH1B1, ALDH2, ALDH3A1, ALDH7A1, ALDH9A1, AOC1, AOC3, CNDP1, HAL, HARS2, MAOA, MAOB, SLC17A6, SLC17A7, SLC17A8, SLC18A1, SLC18A2, SLC19A1, SLC1A1, SLC1A2, SLC1A3, SLC1A4, SLC1A5, SLC1A6,
SLC1A7, SLC22A2, SLC22A3, SLC32A1, SLC36A1, SLC38A2, SLC38A3, SLC38A4, SLC38A5, SLC6A14
